photoreceptor cell cilium
Bos taurus, Gene Ontology annotations

A specialised 9+0 non-motile cilium found in photoreceptor cells. A ciliary transition zone called 'photoreceptor connecting cilium' links the photoreceptor outer segment to the inner segment.

Identifier: GO:0097733
Synonyms: photoreceptor cilium
Parent terms: is a neuron projection; is a 9+0 non-motile cilium
Child terms with annotated genes: photoreceptor outer segment (72); photoreceptor connecting cilium (28)
Aspect: cellular component
Evidence codes: IBA biological aspect of ancestor; IEA electronic annotation

Genes annotated directly (1):
- USH1G (USH1 protein network component sans): is active in, IBA | located in, IEA

Genes annotated directly: located in, IEA (5):
- ATP1A4 (ATPase Na+/K+ transporting subunit alpha 4)
- CFAP410 (cilia and flagella associated protein 410)
- IFT52 (intraflagellar transport 52)
- MYO7A (myosin VIIA)
- RP1 (RP1 axonemal microtubule associated)

Further genes annotated to more specific terms (85):
RGS9BP MYRIP OPN1LW PDE6D OCRL CNGB3 MAGI2 PDE6B CETN3 SLC24A4 LYAR MAP1A PDE6H RPGR TOPORS CNGB1 IFT140 CDHR1 ATP8A2 MAP1B CRB1 VCAN NPHP4 CEP290 PRKCA
KIFAP3 PRPH2 GRK7 SAG RPGRIP1 TSGA10IP GNAT2 ABCA4 PDE6C USH2A RCVRN GUCY2F LCA5 GNB1 RGS9 TBCC GUCA1B PEX6 RP1L1 E1BDL0 ARL3 ARR3 RDH8 CEP250 RD3
CDC50A CERKL GNA11 PDC GUCA1A CNGA3 IFT57 BBS4 GRK1 IQCB1 GUCY2D LOC518612 STX3 RHO OPN1SW GNGT1 PROM1 IFT20 PDE6A GNAT1 CETN2 HNF1A CNGA1 ANK3 WDR19
RDH14 CIB2 GNAT3 FAM161A PDE6G PCARE MYO3B PCDH15 PRCD IMPG1
